# LTF (lactotransferrin)

Organism: Homo sapiens
Source: ChEA3 tissue library, prostate
Content: genes co-expressed with the factor in samples of this tissue

Co-expressed genes (300):
OLFM4, SERPINA3, PROM1, CFB, IGKV1-16, IGKV1D-16, CFTR, SLC26A4, COL22A1, RARRES1, HLA-DRA, SAA1, PIGR, SLC34A2, CCL23, CD74, CH17-262H11.1, C3, CYP27A1, CHI3L2, C1S, IGHV4-28, SLC40A1, HLA-DOA, IGHA2,
ZFP36L2, C1R, MMP7, DUSP1, IRF8, CSF2RB, SLC44A4, HLA-DRB1, OSM, EMILIN1, PCDH8, LYZ, IGHA1, SCUBE2, CLIC6, PARM1, IGKV1D-13, IGLJ1, THSD4, WNT5B, RASD2, VWA5A, EPAS1, C4A, PAGE4,
FAM107A, IGKC, PARVG, ROR2, CSF1R, IGLV3-16, TAGLN, ACTG2, HLA-B, DOCK2, HLA-E, TRBV7-2, IGHV3-63, IGKV1-6, STAT5A, CCL24, RP11-812E19.9, JAK3, FBLN1, IFNGR1, GMPR, EPHB6, SOX9, UBD, CEBPD,
HLA-DPB1, AMOT, IGHV3-6, TRAV9-2, IGHV3-60, BCL3, TMEM63A, HLA-DPA1, AZGP1, EBF4, FGD2, CCL2, A4GALT, CXCR4, HLA-DMA, SLC9A9, NAPSB, ZHX2, FCGRT, CD4, POPDC2, FGFR2, SIGLEC5, BTK, IGHV3-33,
IL10RA, MMP2, NCOA7, IGKV1D-35, UBA7, JAML, JCHAIN, FAM3D, LCN2, ADGRA2, MPEG1, SATB1, CX3CL1, ITGAM, IGHV3-20, IGKV4-1, BACE2, HLA-C, KRT15, GLIPR2, HLA-A, TRBJ1-4, TPM2, ITGB2, ADRA2C,
ETV6, TMC8, IGHV1-3, TRBV6-2, IGHG2, LPAR6, CIITA, PAMR1, CEACAM4, TRBV7-9, WDFY4, TEAD3, JUNB, IGHV3-30, SOD3, TPSAB1, EVA1C, IGHV3OR16-8, ACTA2, IL2RB, IGFBP4, PGM5, CBX7, IGKV3OR2-268, PYDC1,
SLA, STAT6, IGLJ2, CORO1A, SUSD6, CNN1, SH3BP4, MGP, CD93, GIMAP8, IGHV3-15, NUCB1, INSR, IGKV1-27, TSC22D3, SPARCL1, PHF1, RP11-294C11.5, CCL13, OGN, SOCS3, WFDC2, GIMAP6, CDC42EP5, IGHV4-4,
TRAV12-1, ADA2, STING1, FBXO32, IGLV2-28, CSRNP1, TPSB2, SCARA3, IGHV4-31, BTN3A1, ITGAX, RBPMS, APOBR, AKNA, IKZF1, DRD1, A2M, HCLS1, IGHV3-74, GIMAP5, STOM, CTSO, SNCAIP, HLA-DRB3, NLRC5,
IGKV2D-40, GPR174, PDE4B, CTDSP2, IGHV3-7, IGHJ1, CPXM1, IGLV9-49, IRF2, PTGDS, IGKV2-10, PER2, IGKV6-21, STAT5B, MYL9, IGHV3-25, GPX3, NPR2, CHRDL1, LCP2, IGLV3-10, TRANK1, COL27A1, CPAMD8, ALDH1A2,
DENND2B, SERPING1, CLEC10A, IGHV2-70, SLC15A2, IGHV3-43, AOC3, FGL2, CH17-224D4.1, MYO1F, IGHV3-72, MSMB, ITM2B, FGFR1, GAS1, IL4R, NDRG2, CTD-3187F8.15, SYTL3, PLAAT4, HLA-DQA2, MATN2, CSRP1, IGLJ3, TRAV35,
TRAV2, AC233755.2, RAMP3, VANGL2, EDN3, TRBV18, IGKV1OR9-1, IGLV1-36, MYH11, TRAV5, TMEM35A, IGKV3-7, CP, ST6GAL1, TRBV12-3, SHB, MRGPRF, CYP21A2, CRIP3, KDR, FOS, PLPP3, DES, CHRM1, DLL1,
TRBJ1-5, NECTIN2, TRBV5-5, GJA1, IGHV1OR16-4, RHOB, RP11-294C11.2, ELAPOR1, LIMS2, RASAL3, SHC2, SEMA4C, GLUL, PRDM8, FES, PCP4, ARHGAP26, IGHV3-62, B2M, HSPB8, IGLC6, GCNT2, RASL12, IGKV3D-11, WIPF1
